# ZNF484 (zinc finger protein 484)

Organism: Homo sapiens
Source: ChEA3 tissue library, other lower GI
Content: genes co-expressed with the factor in samples of this tissue

Co-expressed genes (300):
ZNF644, BRWD1, RICTOR, ZNF678, RIF1, ZNF638, ZNF148, MED13, RP11-536C10.3, PPIP5K2, CHD1, UBE3A, SNX13, ZBTB37, FBXL4, PHF20L1, ATF7IP, MKLN1, HACE1, MATR3, ZNF441, ATAD2B, MIB1, PIK3C3, PTPN4,
RC3H1, LRP6, TBL1XR1, TAS2R64P, ZNF451, SMCHD1, ZNF254, ZZZ3, PUS7L, USP37, SP3, ARID2, STAG1, RO60, ZMYM2, TET2, ZNF594, UBR1, ZNF81, PIAS2, AC092881.1, ZBTB44, RBM12B, MRPS30, ZNF280D,
CLOCK, XPO4, RLIM, RLF, MON2, EPC2, HECTD1, TOGARAM1, PHC3, NHLRC2, PCM1, PTBP2, PRDM5, ALG10B, LTN1, UBR3, AQR, RALGAPA1, ATM, CHML, ZNF780B, DIS3, NCBP1, ZNF17, ARHGAP5,
DMXL1, LNPEP, TAS2R15P, KANSL1L, AC073052.1, ZNF780A, N4BP2, ARL5A, ZNF12, DCP2, PTAR1, RNF169, PDS5A, MLH3, BRWD3, LATS1, ZNF782, RB1CC1, DICER1, IPO11, SMAD5, TMEM106B, ERCC6L2, MORC3, ZNF518B,
ZNF736, SMAD4, ZBED6, RANBP2, KLHL11, ZDHHC21, SP4, DZIP3, RNF138, ZNF207, PIK3CA, TRIM33, TRPM7, MGA, ACAP2, ATF2, TAS2R31, MARCHF7, FER, HCFC2, USP45, VPS54, ZNF480, TPP2, DYNC2H1,
CLASP2, CCDC88A, AKAP11, TAS2R14, DNAJB14, AC000367.1, ZFX, BRAF, ZBTB41, RAPGEF6, JMJD1C, USP15, RASA1, PHIP, SENP6, STAG2, USP34, ZYG11B, PCNX4, CAND1, G2E3, TRIM23, UBA6, ATP7A, TRIP11,
SMARCAD1, CEP120, MAP3K1, OR11A1, MCM9, ZNF286A, MAP4K3, PPP6R3, TENT2, CAPN7, PHF3, ASB4, ZNF510, ARFGEF1, ZFYVE9, LIN7C, ZNF627, TAS2R30, HTRA4, BLTP1, ZNF800, ZNF227, SPRED1, ANGEL2, DDHD1,
ZNF37A, EFCAB13, MARCHF1, ZNF141, OTULIN, FANCM, UGGT2, NPAT, HNRNPLL, SMAD2, ZC3H11D, SCAF11, DOP1A, NAA25, RBM12, LIN54, OSBPL8, TAS2R19, ZC3H11A, TRAPPC11, RTTN, ZNF235, STXBP4, VCPIP1, RGPD6,
WDR41, ZNF776, RELCH, USP33, CRBN, GGNBP1, ZNF292, CEP85L, CPLANE1, TOPBP1, DYRK1A, ZBTB11, ATE1, SKIC3, ICE2, ZFP62, CASD1, NUP58, MAP3K2, SCFD1, MTAP, RSPRY1, RAB3GAP2, WDR36, TASOR,
UHRF2, PYGO1, HECTD2, ARIH1, EVI5, LECT2, RBM26, ATP11C, TECRL, RBM27, ICE1, GPATCH2L, RP11-749H20.3, MED23, ATRX, DCUN1D1, CLN5, CDK17, KLHL7, NEDD1, SAMTOR, RASA2, DENND4C, PDE7A, WASHC4,
NRIP1, AP000866.1, SMC6, ASH1L, ZNF184, SRD5A1, ZFAND4, ZMYM1, RAD51B, BLTP3B, RNF217, PGBD2, POU2F1, N4BP2L2, ZNF354C, PLEKHA8, DELEC1, QSER1, MRPL42, RP11-453N18.1, SPAG9, ZNF654, DENND4A, HBS1L, ZNF493,
ZNF43, SETX, SNX14, PARP8, WDR7, GPBP1, CH17-64J14.4, NF1, FGD6, ARL5B, CREB1, CDH12P2, TEX35, REST, ZNF124, PTEN, ACVR2B, PIK3C2A, WAPL, TPH2, AEBP2, KATNAL1, TPR, PGAP1, MAP3K7
